GO term: fructose transmembrane transporter activity
Species: Mus musculus
Database: Gene Ontology annotations
Description: Enables the transfer of fructose from one side of a membrane to the other. Fructose exists in a open chain form or as a ring compound. D-fructose is the sweetest of the sugars and is found free in a large number of fruits and honey.
Identifier: GO:0005353
Synonyms: fructose permease activity; fructose porter activity
Parent terms: is a hexose transmembrane transporter activity
Child terms with annotated genes: fructose uniporter activity (1); fructose:sodium symporter activity (1)
Aspect: molecular function
Evidence codes: IBA biological aspect of ancestor; IDA direct assay; IEA electronic annotation; IMP mutant phenotype; ISO sequence orthology; ISS sequence or structural similarity

Genes annotated directly (5):
- Slc2a9 (solute carrier family 2 (facilitated glucose transporter), member 9): enables, ISO
- Slc2a2 (solute carrier family 2 (facilitated glucose transporter), member 2): enables, ISS; IEA; ISO
- Slc2a7 (solute carrier family 2 (facilitated glucose transporter), member 7): enables, ISO
- Slc2a8 (solute carrier family 2, (facilitated glucose transporter), member 8): enables, IDA PMID:23396969
- Slc2a5 (solute carrier family 2 (facilitated glucose transporter), member 5): enables, IMP PMID:26071406; IEA; ISS; IBA; 1 more

Shown not to apply (2):
- Slc2a3 (solute carrier family 2 (facilitated glucose transporter), member 3): enables, ISS
- Slc2a7 : enables, ISS

Further genes annotated to more specific terms (1):
Slc5a10
